# abnormal liver zinc level

Organism: Mus musculus
Source: Mouse Genome Informatics, Mammalian Phenotype annotations of single-gene genotypes

anomaly in the amount of zinc present in the liver tissue

Genes whose perturbation gives this phenotype (2):
- Slc39a14 (solute carrier family 39 (zinc transporter), member 14): Slc39a14<tm1Thir>/Slc39a14<tm1Thir> PMID:21445361; Slc39a14<tm1Lex>/Slc39a14<tm1Lex> PMID:22374166
- Slc39a5 (solute carrier family 39 (metal ion transporter), member 5): Slc39a5<tm1.1Gka>/Slc39a5<tm1.1Gka> PMID:24303081

Identifier: MP:0011924
Parent terms: is a abnormal liver morphology; is a abnormal zinc level
